Clidinium
Homo sapiens, Harmonizome dataset DrugBank Drug Targets

The ester resulting from formal condensation of benzilic acid and 3-hydroxy-1-methyl-1-azoniabicyclo[2.2.2]octane. It is used, generally as the bromide, for the symptomatic treatment of peptic ulcer disease and also to help relieve abdominal or stomach spasms or cramps due to colicky abdominal pain, diverticulitis, and irritable bowel syndrome. (Chemical Entities of Biological Interest Ontology, CHEBI_3743)

Link: http://www.drugbank.ca/drugs/DB00771
Set type: drug
Association: protein-drug associations by manual literature curation
Measurement: association by literature curation

Genes (1):
- CHRM1 (cholinergic receptor muscarinic 1)
